# early-onset dystonia and/or spastic paraplegia

Organism: Saccharomyces cerevisiae S288C
Source: Alliance of Genome Resources disease annotations
Evidence codes: IEA electronic annotation

A dystonia characterized by variable onset of dystonia, spasticity, or both that has material basis in heterozygous mutation in the ATP5MC3 gene on chromosome 2q31.1.

Associated genes (1):
- OLI1 (F0 ATP synthase subunit c): implicated via orthology, IEA based on ATP5MC3 (Hsa), ATPsynC (Dme)

Identifier: DOID:0070445
Synonyms: ATP5G3-ASSOCIATED DISORDER; DYTSPG
Parent terms: is a autosomal dominant disease; is a hereditary spastic paraplegia; is a dystonia
